SPI16 iModulon
Salmonella enterica Typhimurium LT2, iModulonDB, dataset core

Category: Uncharacterized
Method: independent component analysis of an RNA expression compendium
Expression variance explained: 0.25%

Member genes:
- STM0557: putative inner membrane protein
- yfdH (STM0558): putative glycosyltransferase [Cell wall/membrane/envelope biogenesis]
- rfbI (STM0559): putative glycosyl translocase [Intracellular trafficking, secretion, and vesicular transport]
